Bean1
Mus musculus, miEAA, miRTarBase mature

microRNAs (5):
- mmu-miR-129-5p
- mmu-miR-1b-3p
- mmu-miR-491-5p
- mmu-miR-5129-5p
- mmu-miR-669n
